L-lysine transmembrane transporter activity
Danio rerio, Gene Ontology annotations

Enables the transfer of L-lysine from one side of a membrane to the other. L-lysine is 2,6-diaminohexanoic acid.

Identifier: GO:0015189
Parent terms: is a basic amino acid transmembrane transporter activity; is a L-amino acid transmembrane transporter activity
Child terms with annotated genes: L-lysine:L-arginine antiporter activity (1)
Aspect: molecular function
Evidence codes: IBA biological aspect of ancestor

Genes annotated directly: enables, IBA (4):
slc66a1, slc7a1a, slc7a2, tmem44

Further genes annotated to more specific terms (1):
slc7a6
